microRNA set: GO0045793 positive regulation of cell size
Species: Mus musculus
Database: miEAA, miRWalk GO mature

microRNAs (7):
- mmu-miR-124-3p
- mmu-mir-132
- mmu-miR-132-3p
- mmu-miR-17-5p
- mmu-miR-26a-5p
- mmu-miR-301b-3p
- mmu-miR-375-3p
